# uridine transmembrane transporter activity (GO:0015213)

Organism: Mus musculus
Source: miEAA, GO Annotations indirect mature

microRNAs (21):
- mmu-miR-1195
- mmu-miR-1199-5p
- mmu-miR-1946a
- mmu-miR-297b-3p
- mmu-miR-298-5p
- mmu-miR-3089-5p
- mmu-miR-363-5p
- mmu-miR-466a-3p
- mmu-miR-466d-3p
- mmu-miR-466e-3p
- mmu-miR-466f-3p
- mmu-miR-466n-3p
- mmu-miR-467f
- mmu-miR-467g
- mmu-miR-5098
- mmu-miR-511-3p
- mmu-miR-5135
- mmu-miR-546
- mmu-miR-669m-3p
- mmu-miR-709
- mmu-miR-876-5p
